RNA polymerase I complex
Nakaseomyces glabratus CBS 138, Gene Ontology annotations

RNA polymerase I, one of three nuclear DNA-directed RNA polymerases found in all eukaryotes, is a multisubunit complex; typically it produces rRNAs. Two large subunits comprise the most conserved portion including the catalytic site and share similarity with other eukaryotic and bacterial multisubunit RNA polymerases. The remainder of the complex is composed of smaller subunits (generally ten or more), some of which are also found in RNA polymerase III and others of which are also found in RNA polymerases II and III. Although the core is competent to mediate ribonucleic acid synthesis, it requires additional factors to select the appropriate template.

Identifier: GO:0005736
Synonyms: DNA-directed RNA polymerase I complex
Parent terms: is a DNA-directed RNA polymerase complex; is a nuclear protein-containing complex; part of nucleolus
Aspect: cellular component
Evidence codes: IEA electronic annotation

Genes annotated directly: part of, IEA (4):
CAGL0A03168g CAGL0I07799g CAGL0M03993g NUC1
